GO term: RNA polymerase complex
Species: Candida parapsilosis CDC317
Database: Gene Ontology annotations
Description: Any complex that possesses RNA polymerase activity; generally comprises a catalytic subunit and one or more additional subunits.
Identifier: GO:0030880
Synonyms: multisubunit RNA polymerase
Parent terms: is a transferase complex, transferring phosphorus-containing groups; is a intracellular protein-containing complex
Child terms with annotated genes: DNA-directed RNA polymerase complex (4)
Aspect: cellular component
Evidence codes: IEA electronic annotation

Genes annotated directly (2):
- RPB4 (DNA-directed RNA polymerase II subunit): part of, IEA
- CPAR2_502440 (DNA-directed RNA polymerase III subunit): part of, IEA

Further genes annotated to more specific terms (4):
NUC1, RPP2B, CPAR2_406780, CPAR2_808600
